Organism: Homo sapiens
Source: miEAA, GO Annotations indirect mature

microRNAs (16):
- hsa-miR-377-3p
- hsa-miR-541-5p
- hsa-miR-539-5p
- hsa-miR-3934-3p
- hsa-miR-586
- hsa-miR-4694-5p
- hsa-miR-432-5p
- hsa-miR-335-5p
- hsa-miR-3934-5p
- hsa-miR-2467-5p
- hsa-miR-4477b
- hsa-miR-485-3p
- hsa-miR-18a-3p
- hsa-miR-24-3p
- hsa-miR-125a-3p
- hsa-miR-764

microRNA set: positive regulation of termination of RNA polymerase II transcription, poly(A)-coupled (GO:2000806)
